Structure: ABarapappap
Species: Caenorhabditis elegans
Database: Alliance of Genome Resources curated wild-type expression
Description: embryonic cell
Identifier: WBbt:0006739
Parent terms: is a apoptotic cell; is a embryonic cell

Genes expressed here (2):
- elt-6 (Transcription factor elt-6): (Nematoda Life Stage, in situ reporter) PMID:11532911
- egl-18 (Putative transcription factor egl-18): (Nematoda Life Stage, in situ reporter) PMID:11532911
